# hereditary spastic paraplegia 9A

Organism: Homo sapiens
Source: Alliance of Genome Resources disease annotations
Evidence codes: IAGP association of genotype and phenotype

A hereditary spastic paraplegia that has material basis in autosomal dominant heterozygous mutation in the ALDH18A1 gene on chromosome 10q24.

Associated genes (1):
- ALDH18A1 (aldehyde dehydrogenase 18 family member A1): implicated, IAGP PMID:26297558; IAGP

Identifier: DOID:0110824
Synonyms: AD-SPG9A; autosomal dominant complex spastic paraplegia type 9A; autosomal dominant spastic paraparesis; autosomal dominant spastic paraplegia 9A; bilateral cataracts, gastroesophageal reflux, and spastic paraparesis with amyotrophy; cataracts, motor neuronopathy, short stature and skeletal abnormalities
Parent terms: is a autosomal dominant disease; is a hereditary spastic paraplegia; is a cataract; is a Growth Disorders
